Compound: DNDI1417523
Species: Homo sapiens
Database: DGIdb

Targets (11):
- EHMT2 (euchromatic histone lysine methyltransferase 2): DTC
- POLI (DNA polymerase iota): DTC
- ALOX15 (arachidonate 15-lipoxygenase): DTC
- POLH (DNA polymerase eta): DTC
- RECQL (RecQ like helicase): DTC
- GAA (alpha glucosidase): DTC
- HPGD (15-hydroxyprostaglandin dehydrogenase): DTC
- KDM4A (lysine demethylase 4A): DTC
- ALPG (alkaline phosphatase, germ cell): DTC
- KDM4E (lysine demethylase 4E): DTC
- ALPL (alkaline phosphatase, biomineralization associated): DTC
